# AMPICILLIN TRIHYDRATE

Organism: Homo sapiens
Source: DSigDB
Evidence: ChEMBL activity

Targets (2):
- RECQL (RecQ like helicase): Potency 7943.3 nM
- TDP1 (tyrosyl-DNA phosphodiesterase 1): Potency 22387.2 nM
